Organism: Xenopus laevis
Source: Gene Ontology annotations
Aspect: molecular function
Evidence codes: IEA electronic annotation

Genes annotated directly: enables, IEA (8):
mccc2.S pccb.S gatb.L pccb.L gss.L aars2.L dars2.L acaca.S

Further genes annotated to more specific terms (147):
uba2.L gart.L lars1.L mthfd1l.L asns.L pfas.S wars2.L qrsl1.L ctps1.L atp5f1b.S uba1.S lig1.L qars1.L uba3.L hars1.L lgsn.L dars1.L kars1.L slc27a4.S cars1.S rars1.S ctps1.S slc27a4.L ears2.S ppcs.L
uba3.S acsl3.L mars1.L atp5po.L cps1.L mccc1.S dph6.L yars1.S acsf2.S acss1.L ears2.L suclg1.L ass1.L acsl4.S pars2.L gars1.S atp5f1c.S rtcb.S suclg2.L mars2.L sae1.L slc27a6.L acsl6.L atp5f1a.S rtcb.L
wars2.S pc.L farsa.S gmps.L vars1.S uba1.L nars2.S lrrc47.L mthfd1.L iars1.L rars2.S aacs.S sucla2.L acss1.S uba2.S mthfs.L naprt.S acsbg1.L sars2.L nars1.L vars2.L atp5f1d.S nae1.S mars1.S acsbg2.S
acsm3.L paics.L hars2.L suclg1.S cars2.L slc27a2.S uba5.S acsbg2.L acsf3.S fars2.L aarsd1.L tars1.L cad.L farsa.L atp5f1a.L acsl3.S ttll1.L gars1.L carns1.L wars1.L nadsyn1.L pcca.L atp5f1d.L sars1.S sars1.L
wars1.S lig3.L iars1.S adss1.L eprs1.S glull.L fpgs.S acsf2.L gclc.S kars1.S ttl.L glul.L sucla2.S acss2.L acsl5.L glul.S atp5f1c.L gatc.L paics.S acsl4.L acss2.2.L glull.S farsb.L adss1.S rtca.L
adss2.L ctps2.L ttll1.S atp5po.S iars2.L acsl1.S yars1.L atp5f1b.L acsl1.L slc27a2.L dalrd3.L aacs.L hlcs.L mocs3.L nars1.S acss3.L eprs1.L gclc.L gmps.S dars1.S lars2.L lig4.L

GO term: ligase activity
Catalysis of the joining of two molecules, or two groups within a single molecule, using the energy from the hydrolysis of ATP, a similar triphosphate, or a pH gradient.
Identifier: GO:0016874
Synonyms: synthetase activity
Parent terms: is a catalytic activity
Child terms with annotated genes: ligase activity, forming carbon-oxygen bonds (50); ligase activity, forming carbon-sulfur bonds (42); ligase activity, forming carbon-nitrogen bonds (40); ligase activity, forming carbon-carbon bonds (7); ligase activity, forming phosphoric ester bonds (6); proton-transporting ATP synthase activity, rotational mechanism (10)
